Organism: Gallus gallus
Source: Gene Ontology annotations
Aspect: cellular component
Evidence codes: IBA biological aspect of ancestor

Genes annotated directly (1):
- SUCLG1: part of, IBA

GO term: succinate-CoA ligase complex (ADP-forming)
A heterodimeric enzyme complex, composed of an alpha and beta chain, most usually found in (but not limited to) bacteria. Functions in the TCA cycle, hydrolyzing succinyl-CoA into succinate and CoA, thereby forming ATP.
Identifier: GO:0009361
Synonyms: succinyl-CoA synthetase, ADP-forming
Parent terms: is a succinate-CoA ligase complex
